# MYRF (myelin regulatory factor)

Organism: Homo sapiens
Source: ChEA3, ARCHS4 co-expression library
Content: the 300 genes whose expression follows the factor's most closely across public RNA-seq samples

Co-expressed genes (300):
ABCA2, CARNS1, MBP, CDK18, HAPLN2, MOG, LMTK1, SEPTIN4, TPPP, LGI3, TMEM235, MOBP, APLP1, PLEKHB1, CERCAM, MAG, PRR18, PLEKHH1, PAQR6, SEPTIN8, FA2H, TMEM278, MTURN, TMEM151A, TUBB4A,
DAAM2, ERMN, PLP1, PLXNB3, DNAJB2, MAPK8IP1, FAIM2, CNP, GJC2, RAPGEF5, TP53INP2, KCNJ9, FGF1, ARHGAP23, MTSS2, SRCIN1, GPR37, SLC25A23, MAPK8IP3, PKP4, GPRC5B, CPLX2, DNM1, BCAS1, KIF5A,
PHYHIP, BRSK1, NDRG2, DBNDD2, HCN2, GNAO1, KIF1A, B3GAT1, NCDN, RAP1GAP, PACSIN1, PPP2R2C, TTYH2, SEMA3B, HIPK2, NGEF, CLSTN1, SYN1, MINK1, CPLX1, GRIN1, OPALIN, CLSTN3, SORT1, PKD1,
CDC42EP1, LYNX1, SNCB, IGSF8, CNTNAP1, CEP170B, GAS7, CALM3, DLG4, STX1B, PLXNB1, INF2, COBL, ACAP3, DAB2IP, THRA, CNTNAP4, EPB41L1, BCL2L2, CLIP2, FMNL2, ATP1A3, EFHD1, ATN1, SLC17A7,
CADM4, NCS1, PSD, ASPNAT, IQSEC3, SCAMP5, ASPHD1, QDPR, MAP6D1, GABBR1, FAM131B, VWA1, NFASC, KLC2, KNDC1, CA11, CEND1, PRKAR1B, GABRD, FBXL16, SLC5A11, NRXN2, LMTK3, CNDP1, DNAJC6,
AGAP1, MAP1A, MAPK8IP2, ADORA1, CSRP1, CAMK2A, TMEM151B, TOM1L2, KIFC2, SLC6A17, MAPRE3, ADCY5, SYNGR1, SLC12A5, PTGDS, BOK, PNMA8B, PACS2, NKX6-2, GDI1, RTKN, JPH3, CLIP3, STXBP1, ITPK1,
HSPA2, NDRG4, PHLDB1, ADGRB2, ARHGEF25, NACC2, SNPH, LRRC4B, PPFIA4, FBXO2, PIP5K1C, IQSEC2, CADM3, MAP3K10, AK5, DUSP8, HPCAL4, GIT1, PI4KA, TPRN, CAMK2B, SPTBN2, HDAC11, APP, KCNJ10,
DDN, LHPP, SHTN1, APBB1, BCAR1, DCTN1, SBF1, TNK2, NRBP2, SYP, SEPTIN5, CIC, TEF, ZCCHC24, TTBK1, SLC8A2, SPTAN1, MPRIP, KCNJ4, AGRN, ROGDI, KCNQ2, CASKIN1, RUNDC3A, SEMA4G,
IDS, CDC42BPB, NYAP1, TF, KIF1C, BSN, RPH3A, ARF3, RAPGEF4, RAB3A, JPH4, PRKCZ, LRP5, EVI5L, GNG7, ATP1A1, PHF24, MAP4, MEGF8, ITM2C, MGAT3, KIAA0513, ZC3H7B, RIMS3, FBXO41,
MCF2L, CAMKK2, UNC5A, KCNC3, ABR, PALM, RAB6B, SLAIN1, HPCA, PDZD4, KCNT1, SREBF2, VAMP2, CAMK2N1, EPS8L2, PPFIA3, CRTC1, PPP3R1, NSMF, ADGRL1, ADAM11, ATP1A2, SYN2, AGAP2, ATP9A,
SCAF1, CAMTA2, SV2A, BACE1, ARHGEF4, FAM219A, GJB1, SEZ6L2, TMEM59L, PITPNM3, SPTBN4, CLDND1, KCNA2, PRRT2, BRSK2, SPTBN1, FAM168A, SH3GLB2, SLC6A8, PIANP, SCN2B, STMN3, FAM163B, FGFR3, GRIN2C,
GFAP, MYH14, NPTXR, SLC22A17, ATP13A2, RAB11FIP4, YWHAG, CNTN2, HIP1R, ADD1, TMEM184B, RUSC2, SOWAHA, HRH3, ATXN7L3, WBP2, PLXNB2, NRGN, DVL1, RASGRF1, SPNS2, ATP2B3, BTBD2, HAPLN4, SLC25A22
